decreased heterochromatin assembly by small RNA
Schizosaccharomyces pombe, PomBase single-locus phenotype annotations

A cellular process phenotype observed in the vegetative growth phase of the life cycle in which assembly of heterochromatin mediated by small RNA is decreased.

Identifier: FYPO:0007009
Synonyms: decreased chromatin silencing by small RNA; decreased heterochromatin assembly by small RNA during vegetative growth; decreased RNAi-mediated chromatin silencing; reduced heterochromatin assembly by small RNA
Parent terms: is a abnormal heterochromatin assembly by small RNA; is a abnormal chromatin remodeling

Genes whose perturbation gives this phenotype (15):
- ago1 (argonaute): ago1delta (deletion, cell growth assay) PMID:20062003
- arb1 (argonaute inhibitor protein 1): arb1delta (deletion, cell growth assay) PMID:20062003
- ath1 (ataxin-2-like protein): ath1delta (deletion, reporter gene assay) PMID:31822915
- chp1 (heterochromatin (HP1) family chromodomain protein Chp1): chp1delta (deletion, cell growth assay) PMID:20062003
- clr3 (class 2 histone deacetylase Clr3): clr3delta (deletion, cell growth assay) PMID:20062003
- clr4 (histone lysine H3-K9 methyltransferase (Suv39) Clr4): clr4delta (deletion, cell growth assay) PMID:20062003
- dcr1 (dicer): dcr1delta (deletion, cell growth assay) PMID:20062003
- mkt1 (post-transcriptional RNA stability regulator Mkt1): mkt1delta (deletion, reporter gene assay) PMID:31822915
- mug174 (coilin Mug174): mug174delta (deletion, Other) PMID:42420319
- rdp1 (RNA-directed RNA polymerase (RDRC) Rdp1): rdp1delta (deletion, cell growth assay) PMID:20062003
- rpb2 (DNA-directed RNA polymerase II subunit Rpb2): rpb2-m203 (amino_acid_mutation, Not assayed or wild type, reporter gene assay) PMID:41316862
- sir2 (histone deacetylase, Sirtuin family, NAD-dependent Sir2): sir2delta (deletion, cell growth assay) PMID:20062003
- SPOM_SPAC18G6.13 (uncharacterized protein): eas1delta (deletion, Other) PMID:42420319
- swi6 (heterochromatin (HP1) family chromodomain protein Swi6): swi6delta (deletion, cell growth assay) PMID:20062003
- tgs1 (RNA methyltransferase Tgs1): tgs1delta (deletion, Other) PMID:42420319
